Compound: PD224397
Species: Homo sapiens
Database: Probes & Drugs

Targets (6):
- BTK (Bruton tyrosine kinase): covalent
- JAK3 (Janus kinase 3): covalent
- MAP2K4 (mitogen-activated protein kinase kinase 4): covalent
- MAPK1 (mitogen-activated protein kinase 1): covalent
- MELK (maternal embryonic leucine zipper kinase): covalent
- RPS6KA3 (ribosomal protein S6 kinase A3): covalent
